# genotoxic

Organism: Homo sapiens
Source: Harmonizome dataset GeneRIF Biological Term Annotations
Set type: biological term
Association: gene-biological term associations from literature-supported statements describing functions of genes
Measurement: association by literature curation

Genes (178):
ABL1, ACHE, AICDA, AKT1, ALDH2, ANXA2, APAF1, APEX1, APP, APTX, AS3MT, ATF2, ATM, ATR, AXIN1, BAG3, BAG6, BAP1, BARD1, BCL2L1, BCL2L11, BIRC2, BIRC3, BRCA1, BRINP1,
CABIN1, CAPNS1, CASP2, CASP8, CASP9, CAV1, CCAR2, CCDC6, CCNB1, CCNE1, CDC14B, CDC25A, CDC5L, CDH1, CDIP1, CDK1, CDK5RAP3, CDKN1A, CDKN2A, CDKN2B, CELF2, CHEK1, CHEK2, CLSPN, CREB1,
CYP1A1, DCLRE1A, DDB2, DEK, DNMT1, DUSP4, E2F1, E2F4, ECT2, EGR1, EIF2AK2, EIF4G1, ERC1, ERCC3, ERCC5, ERCC6, EWSR1, FANCM, FAS, FOXM1, FZR1, G3BP1, GDE1, GNA12, GNA13,
GPX1, GSDME, GSTM1, GSTT1, GUCY2C, H2AX, HDAC2, HDAC5, HIC1, HIF1A, HIPK2, HMGA2, HRAS, HSPA1A, HSPA5, IKBKG, IL6, ING1, ITGB1, JUN, KAT5, KMT2A, MAP3K7, MAP3K8, MAPK8,
MDM2, MDM4, MECOM, MIR205, MIR21, MLH1, MUC1, NBN, NEK1, NET1, NFKB1, NOS2, NOTCH1, NQO1, NRG1, NUCLEOLIN, OAZ1, OGG1, PARP1, PDZD2, PIDD1, PIN1, PLK1, PML, POLDIP2,
PON1, PPP1CB, PRKCD, PRKCE, PRKDC, PRKN, PTEN, PTGS2, RAD17, RAD23A, RAD51, RAD9A, RB1, RELA, RHOB, RIPK1, RNF4, RNF8, RPS3, RPS6KB1, RRM2B, SHPRH, SIRT1, SMG1, SNAI1,
SPHK1, SRSF6, STK39, TAF15, THRAP3, TIMELESS, TIPIN, TK1, TNF, TOP2A, TOPBP1, TP53, TP53BP1, TP63, TP73, TWIST1, TWNK, UGT2B7, USP10, USP7, UTRN, WEE1, WSB1, XIAP, XPC,
XPO1, XRCC1, XRCC3
